microRNA set: SFXN1
Species: Homo sapiens
Database: miEAA, NPInter precursor

microRNAs (3):
- hsa-mir-206
- hsa-mir-421
- hsa-mir-6838
